# carboxy-lyase activity

Organism: Xenopus tropicalis
Source: Gene Ontology annotations
Aspect: molecular function
Evidence codes: IBA biological aspect of ancestor; IEA electronic annotation; ISS sequence or structural similarity

Catalysis of the nonhydrolytic addition or removal of a carboxyl group to or from a compound.

Genes annotated directly (2):
- echdc1 (ethylmalonyl-CoA decarboxylase 1): enables, ISS; IBA
- gadl1 (glutamate decarboxylase like 1): enables, IEA; IBA

Genes annotated directly: enables, IEA (10):
acmsd, gad1.2, coq4, gad1, gad2, mvd, ddc, LOC100498594, LOC100498433, hdc

Further genes annotated to more specific terms (22):
- acod1 (aconitate decarboxylase 1)
- acod1la (aconitate decarboxylase 1 like gene a [provisional])
- acod1lb (aconitate decarboxylase 1 like gene b)
- amd1 (adenosylmethionine decarboxylase 1)
- azin1 (antizyme inhibitor 1)
- azin2 (antizyme inhibitor 2)
- csad (cysteine sulfinic acid decarboxylase)
- ddt (D-dopachrome tautomerase)
- fahd1 (fumarylacetoacetate hydrolase domain containing 1)
- ggcx (gamma-glutamyl carboxylase)
- mlycd (malonyl-CoA decarboxylase)
- odc1 (ornithine decarboxylase 1)
- paics.2 (phosphoribosylaminoimidazole carboxylase, phosphoribosylaminoimidazole succinocarboxamide synthetase, gene 2)
- pck1 (phosphoenolpyruvate carboxykinase 1)
- pck2 (phosphoenolpyruvate carboxykinase 2 (mitochondrial))
- pisd (phosphatidylserine decarboxylase)
- pisdl (phosphatidylserine decarboxylase like)
- ppcdc (phosphopantothenoylcysteine decarboxylase)
- umps (uridine monophosphate synthetase)
- urad (ureidoimidazoline (2-oxo-4-hydroxy-4-carboxy-5-) decarboxylase)
- urod (uroporphyrinogen decarboxylase)
- uxs1 (UDP-glucuronate decarboxylase 1)

Identifier: GO:0016831
Synonyms: decarboxylase activity
Parent terms: is a carbon-carbon lyase activity
Child terms with annotated genes: aminocarboxymuconate-semialdehyde decarboxylase activity (1); adenosylmethionine decarboxylase activity (1); aromatic-L-amino-acid decarboxylase activity (1); diphosphomevalonate decarboxylase activity (1); glutamate decarboxylase activity (3); histidine decarboxylase activity (1); methyl/ethyl malonyl-CoA decarboxylase activity (1); ornithine decarboxylase activity (5); orotidine-5'-phosphate decarboxylase activity (1); phosphatidylserine decarboxylase activity (2); phosphoenolpyruvate carboxykinase activity (2); phosphopantothenoylcysteine decarboxylase activity (1); phosphoribosylaminoimidazole carboxylase activity (1); sulfinoalanine decarboxylase activity (1); uroporphyrinogen decarboxylase activity (1); gamma-glutamyl carboxylase activity (1); oxaloacetate decarboxylase activity (1); D-dopachrome decarboxylase activity (1); aconitate decarboxylase activity (3); UDP-glucuronate decarboxylase activity (1); malonyl-CoA decarboxylase activity (1); 2-oxo-4-hydroxy-4-carboxy-5-ureidoimidazoline decarboxylase activity (1); 4-hydroxy-3-methoxy-5-polyprenylbenzoate decarboxylase activity (1)
